afamelanotide
Homo sapiens, DrugCentral

Targets (5):
- ADA (adenosine deaminase): pKi 7.8; enzyme
- MC1R (melanocortin 1 receptor): agonist; mechanism of action; pIC50 10; gpcr
- MC3R (melanocortin 3 receptor): agonist; pKi 8.9; gpcr
- MC4R (melanocortin 4 receptor): agonist; pKi 8.8; gpcr
- MC5R (melanocortin 5 receptor): agonist; pIC50 9; gpcr
